# winter depression

Organism: Homo sapiens
Source: DisGeNET, all sources
Class: Mental or Behavioral Dysfunction

Score below 0.1, mostly text-mined (9):
- CRY2 (cryptochrome circadian regulator 2)
- NPAS2 (neuronal PAS domain protein 2)
- CRY1 (cryptochrome circadian regulator 1)
- RORA (RAR related orphan receptor A)
- RORB (RAR related orphan receptor B)
- PER2 (period circadian regulator 2)
- NR1D1 (nuclear receptor subfamily 1 group D member 1)
- CLOCK (clock circadian regulator)
- NMU (neuromedin U)

UMLS: C0871610
